OR5M3 (Homo sapiens): relations recorded in curated interaction databases

OR5M3 interacts with PRKAA1 (BioGRID) [PMID 31900314]; RNF181 (BioGRID) [PMID 33961781]; TAX1BP1 (BioGRID) [PMID 33961781].